# HP_LATE_ONSET_PROXIMAL_MUSCLE_WEAKNESS

Organism: Homo sapiens
Source: MSigDB 2026.2.Hs, Human Phenotype Ontology

Late-onset proximal muscle weakness. Lack of strength of the proximal musculature occurring late in the clinical course. [https://orcid.org/0000-0002-0736-9199]

Members (7):
GABRA3 DES SCN4A KCNJ18 HNRNPA1 KCNE3 CACNA1S

Exact source: HP:0003694
